# zinc ion import into organelle

Organism: Homo sapiens
Source: Gene Ontology annotations
Aspect: biological process
Evidence codes: IDA direct assay; IEA electronic annotation; IMP mutant phenotype

The directed import of zinc(2+) from the cytosol, across an organelle membrane, into the organelle.

Genes annotated directly (7):
- SLC30A8 (solute carrier family 30 member 8): involved in, IMP PMID:16984975; IEA
- SLC30A10 (solute carrier family 30 member 10): involved in, IDA PMID:22427991; IEA
- SLC30A4 (solute carrier family 30 member 4): involved in, IEA
- SLC30A1 (solute carrier family 30 member 1): involved in, IDA PMID:32441444; IEA
- SLC30A2 (solute carrier family 30 member 2): involved in, IDA PMID:21289295; IMP PMID:22733820; IDA PMID:30893306; IEA
- SLC30A3 (solute carrier family 30 member 3): involved in, IEA
- SLC30A5 (solute carrier family 30 member 5): involved in, IDA PMID:11904301; IDA PMID:22529353; IMP PMID:35525268

Further genes annotated to more specific terms (4):
AP3D1 SLC30A6 SLC30A7 TMEM163

Identifier: GO:0062111
Parent terms: is a zinc ion transmembrane transport
Child terms with annotated genes: zinc ion import into synaptic vesicle (2); zinc ion import into secretory vesicle (1); zinc ion import into lysosome (4); zinc ion import into mitochondrion (1); zinc ion import into Golgi lumen (3)
